# positive regulation of timing of anagen

Organism: Canis lupus familiaris
Source: Gene Ontology annotations
Aspect: biological process
Evidence codes: IEA electronic annotation

Any process that activates or increases the frequency, rate or extent of timing of anagen, the growth phase of the hair cycle.

Genes annotated directly (1):
- WNT5A (Wnt family member 5A): involved in, IEA

Identifier: GO:0051885
Parent terms: is a positive regulation of hair follicle maturation; is a regulation of timing of anagen
Regulates: positively regulates anagen
